adrenergic receptor signaling pathway
Sus scrofa, Gene Ontology annotations

A G protein-coupled receptor signaling pathway initiated by a ligand binding to an adrenergic receptor on the surface of a target cell, and ending with the regulation of a downstream cellular process.

Identifier: GO:0071875
Synonyms: adrenergic receptor signalling pathway; adrenoceptor signaling pathway
Parent terms: is a G protein-coupled receptor signaling pathway
Child terms with annotated genes: adenylate cyclase-activating adrenergic receptor signaling pathway (15); adenylate cyclase-inhibiting adrenergic receptor signaling pathway (3); phospholipase C-activating adrenergic receptor signaling pathway (1)
Aspect: biological process
Evidence codes: IBA biological aspect of ancestor; IEA electronic annotation

Genes annotated directly (1):
- LMBRD2 (LMBR1 domain containing 2): involved in, IBA; IEA

Genes annotated directly: involved in, IEA (8):
ADRA2B, ADRA2C, ADRB2, ADRA2A, GPR88, DRD4, ZDHHC21, KCNQ1

Further genes annotated to more specific terms (13):
- ADCY9 (adenylate cyclase 9)
- ADRA1A (adrenoceptor alpha 1A)
- ADRA1B (adrenoceptor alpha 1B)
- ADRA1D (adrenoceptor alpha 1D)
- ADRB1 (adrenoceptor beta 1)
- ADRB3 (adrenoceptor beta 3)
- CHRM3 (cholinergic receptor muscarinic 3)
- DRD5 (dopamine receptor D5)
- GNAS (GNAS complex locus)
- GPR101 (G protein-coupled receptor 101)
- HRH4 (histamine receptor H4)
- HTR1A (5-hydroxytryptamine receptor 1A)
- RAPGEF2 (Rap guanine nucleotide exchange factor 2)
